positive regulation of leukocyte proliferation (GO:0070665)
Homo sapiens, miEAA, GO Annotations indirect mature

microRNAs (35):
- hsa-miR-101-3p
- hsa-miR-125a-5p
- hsa-miR-125b-5p
- hsa-miR-135a-5p
- hsa-miR-16-5p
- hsa-miR-195-5p
- hsa-miR-204-5p
- hsa-miR-216a-5p
- hsa-miR-31-5p
- hsa-miR-329-3p
- hsa-miR-335-5p
- hsa-miR-362-3p
- hsa-miR-375-3p
- hsa-miR-3941
- hsa-miR-4300
- hsa-miR-4768-5p
- hsa-miR-485-3p
- hsa-miR-505-5p
- hsa-miR-539-3p
- hsa-miR-548as-3p
- hsa-miR-5591-5p
- hsa-miR-568
- hsa-miR-5692a
- hsa-miR-603
- hsa-miR-6090
- hsa-miR-6726-5p
- hsa-miR-6809-3p
- hsa-miR-6817-3p
- hsa-miR-6827-5p
- hsa-miR-6833-3p
- hsa-miR-6871-5p
- hsa-miR-6873-3p
- hsa-miR-7110-3p
- hsa-miR-8485
- hsa-miR-920
